# polymorph layer of TuPal

Organism: Mus musculus
Source: Enrichr library Allen Brain Atlas
Set type: genes expressed above or below the brain average in a brain structure
Resource: http://www.brain-map.org/

Up-regulated or higher (301):
Tsc22d1 Clip4 Hnmt Pebp4 Rnpepl1 Gcat Adra2c Sytl5 Ebf4 Susd5 Sh3rf2 Garin1b Clhc1 Rad17 Cacna1h Drc11 Cbr3 Vwa2 Slc17a8 Slc25a32 Pde10a Fcer2a Spats1 Snx20 Chmp1b
Aadac Tac1 Sall1 Cox15 Pik3c2b Gpbar1 Il2rg Pard3 PCDHGB3 Erlin1 Ints12 C19ORF47 Rgs9 Rarb Ddb2 Chrm4 Spata13 Cdhr3 Spryd4 Snip1 Hook3 Wfs1 Ppp1r2 Bcr Mettl14
Vil1 Bcl11b Ung Chad Psapl1 Wnt2 Rfc1 Inf2 Ralgps2 Slco4c1 Ripply3 Zbtb8os Kcnq5 Lrrk2 C10ORF10 Slc13a5 Tcf21 Ddx5 Slc26a5 Ccm2 Rps6ka4 Tcf15 Zfp516 Kpna7 Dnajb11
Tmem239 Nr2c1 Insl5 Cacna2d3 Cmtm7 Pbld1 Heg1 Gpr6 F2 Tmem213 Slc22a3 Psmc3ip Kprp Rps6kl1 Otof Gbp7 Itgav Rasgrp2 Tomm70a Col9a3 Usp28 Kcnj2 Cux2 Stk11ip Ecsit
Srpx Strn Rxrg Tmem125 Cdo1 C12ORF50 Pirt Ccnb1 Sh2d5 Zbed3 Stil Wbp4 Slc22a1 Sertad4 Rps13 Drd2 Flt3l Vwc2l Pitpnm2 Dlx6 Efhc2 Kcna5 Igf2bp3 Arglu1 Bpifb1
Lingo3 Ccdc146 Cnfn Rasd2 Vrk2 Ric8b Scara5 Slc1a7 Calr3 Zfp217 Sntg2 Gpr83 Pcdhga7 Gmnn Cxcl14 Nphp1 Oprk1 Serpina9 Mro Papola Rgs2 Dcbld1 Htr2a Morn3 Tiam1
Qpct Drd1 Adora2a Matn1 Igbp1 Pde7b Nanos1 Haus4 Tmem38b Robo1 Pde8b Arl13b Tacr1 Atf1 Papolb Dmrt1 Rwdd2b Ttc29 Shq1 Hhipl1 Acy1 Smg5 Rps6ka5 Itgb8 Gpr149
Foxl1 Ccdc106 SLC22A24 Sele Prr15l Siglecg Phka1 Kcnip2 Slc5a2 Upb1 Runx3 Mep1a Padi4 Tbc1d8 Gucy1a1 Smpd3 Rragd Eaf2 Zfp770 Nrp2 Pcdha6 Iapp Aspn Zfat Ptpn6
Fasl Mn1 Klhl5 Nuf2 Osbpl8 Mc4r Slamf9 Gucy2d Dnmbp Ccrl2 Wnk4 Gng7 Cdk20 Ryr1 Trps1 Lats2 Isl1 Llph Cxcl13 Slc43a1 Slc4a11 Tesc Htr4 Eif4a3 Slc39a2
Kcne4 Elfn1 Pdyn Kif18a Adamts9 Cdh16 MGC50722 Cdk19 Drd3 Cdc42ep3 Rgs20 Hsd3b7 Tmtc1 Chst2 Gtf2e2 Wdpcp Pde6a Itga2 Lmbr1l Pou3f4 Filip1 Chn2 Cdk15 Lrrc63 Fastkd5
Cnga1 Gnal Htr1b Pold1 Elmod1 Snx25 Lhx6 CYP3A7 Gprin3 Cdk4 Ppp1r7 Arg2 Ikzf1 Pou2af1 Gpr88 MZT2A Dnajb4 Lenep Flrt3 Trim21 Slpi Rhebl1 Rem2 Hfm1 Nts
Nup93 Hand1 Adcy5 Crybg3 Pkig Rubcnl Gpr65 Syde2 Gbx1 Ssh2 UGT2B10 Cckar Efhc1 Sema5b Hirip3 Nab2 Cd3d Nr2c2ap Tbc1d16 Zswim6 Gcnt3 Nupr1 Sbno2 Pttg1ip Fbxo8
Irak3

Down-regulated or lower (300):
Grp Aass Abcg8 Abhd8 Acad9 Acsl1 Adam30 Adamts2 Adamtsl2 Adcyap1 Adipor2 Agpat4 Aifm3 Ak4 Akap13 Akr7a5 Aktip Aldh4a1 Angpt4 Anln Anxa11 Astn2 Atp10a Atp6v1g2 Atp7b
Bach2 Bcap31 Bcat1 Bend6 Best1 Bloc1s1 C11ORF74 C16ORF90 C2cd2 C2ORF72 Cacna1g Capns1 Cars1 Caskin1 Cast Cct8 Cd55 Cd63 Cd82 Cd83 Cd93 Cdh22 Cdk5rap2 Cdk6 Cldn9
Clec11a Clk1 Clk3 Cmas Cngb3 Cnmd Cnn3 Cog5 Col15a1 Col19a1 Col5a3 Crkl Crls1 Ctif Ctps1 Cxcl5 Dand5 Dcn Ddx3x Decr2 Des Dip2a Dmac2l Dnajc6 Dock9
Dydc2 Edil3 Efna5 Egflam Ehd2 Elavl1 Ets1 Exd1 Fam161b Fam234a Fam8a1 Fasn Fbxl17 Fgf13 Fgf16 Fgf17 Fggy Fmnl3 Fsip2 Gdpd2 Gfral Gga3 Glb1 Glb1l3 Glis3
Gls Gnas Gpm6a Gpr179 Gria4 Grm2 Hdac7 Hdx Heatr5a Hexd HIST2H3A Hoxd8 Htra2 Ift46 Ift81 Igfbp5 Insig1 Ints11 Ipo5 Iqsec1 Itsn1 Jak3 Jrkl Jund Kctd3
Khdrbs2 Kif5a Kifap3 Klhdc10 Klhl14 Klrb1 Kndc1 Lamp1 Laptm4a Lepr Lgi4 Lig3 Limk1 Lrrc36 Lsamp Ltn1 Ly6g5b Mafk Mageh1 Manba Mapk11 Ebf3 Marchf11 Marchf8 Mars2
Mast1 Mavs Mmaa Mocs3 Mtch2 Nap1l3 Nars1 Nbeal2 Ncapg Nckipsd Ndufc1 Nkain2 Nkd1 Nme5 Nol10 Nol4 Npdc1 Nr2e3 Nrip2 Nrn1 Nsun6 Ntrk3 Nudt14 Nup133 Odf2
Or11h6 Or51s1 Os9 Otos Parva Pcdhga2 Pcdhgc4 Pdpn Pex5l Pgm2l1 Phf20 Phgdh Pid1 Pigh Pkd2l1 Pkdrej Pla2g12a Pla2g7 Polh Polr2a Pou2af3 Ppfibp2 Prdm5 Prdm6 Prdx1
Prox1 Prpf40b Psma5 Psme3ip1 Pus7l Rab3d Rab44 Rab4b Rasa4 Rhbdf1 Rhbdl1 Rhof Ring1 Rpp40 Rwdd2a Sall3 Scarb2 Scml4 Scnm1 Sdcbp Sec24b Sec24d Selenon Septin7 SERPINA3
Serpinb12 Slc2a2 Slc2a8 Slc37a2 Slc38a12 Sat2 Slc40a1 Slc46a2 Slc7a13 Slc9a9 Slit2 Snapc3 Snx30 Snx31 Sox5 Spag5 Stard4 Stat6 Stk31 Stx3 Syce1 Synj2 Syt5 Taf6l Taf9b
Tc2n Tead1 Teddm1a Tfam Them4 Thsd4 Thy1 Tie1 Tle6 Tmem145 Tmem150c Tmem25 Tmem39a Tmt1a Tollip Trim3 Tubb2b Tubd1 Tulp4 Tyw2 Ugt2a1 Ulbp1 Uqcr11 Usp42 Usp53
Usp54 UTP14C Utp3 Veph1 Vipr2 Vit Wdr77 Wsb1 Wwox Xbp1 Xrra1 Ywhaq Zbtb4 Zbtb42 Zcchc17 Zcchc2 Zdhhc21 Zeb2 Zfp608 Zmat2 ZNF395 ZNF519 ZNF566 ZNF567 ZNF595
